Gene list: C19orf2
Species: Homo sapiens
Database: Enrichr library BioPlex 2017
Set type: proteins that physically interact with the named protein or belong to its complex
Resource: http://bioplex.hms.harvard.edu/

Genes (12):
ASB7 RUVBL2 SKAP1 PPP1CA PFDN2 ZBBX RUVBL1 POLR2E PIH1D1 PPP1CC SCP2 UXT
